phospholipase C/protein kinase C signal transduction
Sus scrofa, Gene Ontology annotations

An intracellular signaling cassette that starts with activation of phospholipase C (PLC) activity and ends with the activation of protein kinase C (PKC). PLC produces inositol 1,4,5-trisphosphate (IP3) and diacylglycerol (DAG). IP3 regulates the opening of calcium channels in intracellular calcium store, leading to the release of calcium into the cytosol. Calcium and DAG activate protein kinase C (PKC), which in turn activates downstream effectors. This cassette is often part of the phospholipase C-activating G protein-coupled receptor signaling pathway.

Identifier: GO:0141212
Synonyms: PLC/PKC signaling; PLC/PKC/PKD signaling
Parent terms: is a intracellular signaling cassette
Aspect: biological process
Evidence codes: IEA electronic annotation

Genes annotated directly (2):
- DGKH (diacylglycerol kinase eta): involved in, IEA
- PLCD1 (phospholipase C delta 1): involved in, IEA
